Set: femur head necrosis;
Species: Homo sapiens
Database: Harmonizome dataset GAD Gene-Disease Associations
Set type: disease
Association: gene-disease associations curated from genetic association studies
Measurement: genetic association by data aggregation from genome-wide association and other genetic association studies

Genes (10):
- SREBF2 (sterol regulatory element binding transcription factor 2)
- SREBF1 (sterol regulatory element binding transcription factor 1)
- APOB (apolipoprotein B)
- ANXA5 (annexin A5)
- TFPI (tissue factor pathway inhibitor)
- ABCB1 (ATP binding cassette subfamily B member 1)
- VEGFA (vascular endothelial growth factor A)
- ANXA6 (annexin A6)
- ANXA11 (annexin A11)
- CREBBP (CREB binding lysine acetyltransferase)
